Organism: Macaca mulatta
Source: Gene Ontology annotations
Aspect: biological process
Evidence codes: IEA electronic annotation

Genes annotated directly (1):
- TRPC3 (transient receptor potential cation channel subfamily C member 3): involved in, IEA

GO term: positive regulation of cardiac muscle hypertrophy in response to stress
Any process that activates or increases the frequency, rate or extent of cardiac muscle hypertrophy in response to stress.
Identifier: GO:1903244
Synonyms: up regulation of cardiac muscle hypertrophy in response to stress; up-regulation of cardiac muscle hypertrophy in response to stress; upregulation of cardiac muscle hypertrophy in response to stress
Parent terms: is a positive regulation of cardiac muscle hypertrophy; is a positive regulation of cardiac muscle adaptation; is a regulation of cardiac muscle hypertrophy in response to stress
Regulates: positively regulates cardiac muscle hypertrophy in response to stress
